Organism: Mus musculus
Source: Alliance of Genome Resources disease annotations
Evidence codes: IEA electronic annotation

Associated genes (1):
- Pop1 (processing of precursor 1, ribonuclease P/MRP family, (S. cerevisiae)): implicated via orthology, IEA based on POP1 (Hsa)

Disease: anauxetic dysplasia 2
A spondyloepimetaphyseal dysplasia that is has material basis in homozygous or compound heterozygous mutation in the POP1 gene on chromosome 8q22.
Identifier: DOID:0080962
Synonyms: ANXD2; POP1-RELATED CONDITION
Parent terms: is a autosomal recessive disease; is a anauxetic dysplasia
